Organism: Mus musculus (genes given as human orthologs)
Source: Harmonizome dataset MPO Gene-Phenotype Associations
Set type: phenotype
Association: gene-phenotype associations from phenotyping studies of knockout mice
Measurement: association by various assays depending on phenotype

Genes (26):
- CAPN3 (calpain 3)
- CAV3 (caveolin 3)
- CHKB (choline kinase beta)
- DAG1 (dystroglycan 1)
- DMD (dystrophin)
- DTNA (dystrobrevin alpha)
- DYSF (dysferlin)
- FKRP (fukutin related protein)
- HTRA2 (HtrA serine peptidase 2)
- ITGA7 (integrin subunit alpha 7)
- LAMA2 (laminin subunit alpha 2)
- LARGE1 (LARGE xylosyl- and glucuronyltransferase 1)
- LMNA (lamin A/C)
- MAML1 (mastermind like transcriptional coactivator 1)
- POMGNT1 (protein O-linked mannose N-acetylglucosaminyltransferase 1 (beta 1,2-))
- SCN8A (sodium voltage-gated channel alpha subunit 8)
- SCYL1 (SCY1 like pseudokinase 1)
- SGCA (sarcoglycan alpha)
- SGCB (sarcoglycan beta)
- SGCD (sarcoglycan delta)
- SGCG (sarcoglycan gamma)
- SYNE1 (spectrin repeat containing nuclear envelope protein 1)
- TLN2 (talin 2)
- TRIM32 (tripartite motif containing 32)
- TTN (titin)
- ZMPSTE24 (zinc metallopeptidase STE24)

Set: dystrophic muscle
Link: http://www.informatics.jax.org/searches/Phat.cgi?id=MP:0000752
